Organism: Homo sapiens
Source: miEAA, GO Annotations indirect mature

microRNAs (133):
hsa-let-7a-2-3p, hsa-let-7g-3p, hsa-let-7g-5p, hsa-miR-10a-5p, hsa-miR-1183, hsa-miR-1227-3p, hsa-miR-1286, hsa-miR-129-1-3p, hsa-miR-129-2-3p, hsa-miR-1321, hsa-miR-147b-3p, hsa-miR-155-5p, hsa-miR-16-5p, hsa-miR-1827, hsa-miR-1910-3p, hsa-miR-192-3p, hsa-miR-192-5p, hsa-miR-197-3p, hsa-miR-199a-5p, hsa-miR-199b-5p, hsa-miR-200a-3p, hsa-miR-2053, hsa-miR-21-5p, hsa-miR-210-3p, hsa-miR-215-5p,
hsa-miR-23a-5p, hsa-miR-23b-5p, hsa-miR-26b-5p, hsa-miR-29a-3p, hsa-miR-29b-3p, hsa-miR-29c-3p, hsa-miR-302a-3p, hsa-miR-302a-5p, hsa-miR-302b-3p, hsa-miR-302c-3p, hsa-miR-302d-3p, hsa-miR-302e, hsa-miR-3119, hsa-miR-3125, hsa-miR-3136-5p, hsa-miR-3152-3p, hsa-miR-335-5p, hsa-miR-3612, hsa-miR-3662, hsa-miR-3663-3p, hsa-miR-3667-3p, hsa-miR-3689d, hsa-miR-372-3p, hsa-miR-373-3p, hsa-miR-3916,
hsa-miR-3928-3p, hsa-miR-4257, hsa-miR-4275, hsa-miR-4439, hsa-miR-4474-5p, hsa-miR-4510, hsa-miR-4513, hsa-miR-454-5p, hsa-miR-455-5p, hsa-miR-4637, hsa-miR-4645-5p, hsa-miR-4650-5p, hsa-miR-4673, hsa-miR-4687-5p, hsa-miR-4691-5p, hsa-miR-4695-5p, hsa-miR-4704-3p, hsa-miR-4722-5p, hsa-miR-4732-3p, hsa-miR-4739, hsa-miR-4756-5p, hsa-miR-4797-5p, hsa-miR-486-5p, hsa-miR-491-3p, hsa-miR-506-5p,
hsa-miR-5189-3p, hsa-miR-519a-3p, hsa-miR-519b-3p, hsa-miR-519c-3p, hsa-miR-520a-3p, hsa-miR-520b-3p, hsa-miR-520c-3p, hsa-miR-520d-3p, hsa-miR-520e-3p, hsa-miR-520f-5p, hsa-miR-548a-3p, hsa-miR-548ar-3p, hsa-miR-548az-3p, hsa-miR-548e-3p, hsa-miR-548f-3p, hsa-miR-548g-3p, hsa-miR-5582-3p, hsa-miR-569, hsa-miR-586, hsa-miR-6127, hsa-miR-6129, hsa-miR-6130, hsa-miR-6133, hsa-miR-615-3p, hsa-miR-618,
hsa-miR-633, hsa-miR-645, hsa-miR-650, hsa-miR-6501-3p, hsa-miR-6511a-5p, hsa-miR-6734-3p, hsa-miR-6749-3p, hsa-miR-6756-3p, hsa-miR-6759-3p, hsa-miR-6779-3p, hsa-miR-6792-3p, hsa-miR-6799-5p, hsa-miR-6817-3p, hsa-miR-6826-3p, hsa-miR-6847-5p, hsa-miR-6851-5p, hsa-miR-6855-3p, hsa-miR-6857-3p, hsa-miR-6859-5p, hsa-miR-6868-3p, hsa-miR-6871-3p, hsa-miR-6873-3p, hsa-miR-6873-5p, hsa-miR-6883-3p, hsa-miR-6895-3p,
hsa-miR-7110-3p, hsa-miR-767-5p, hsa-miR-7976, hsa-miR-8066, hsa-miR-873-5p, hsa-miR-892c-5p, hsa-miR-92a-3p, hsa-miR-943

microRNA set: collagen-activated tyrosine kinase receptor signaling pathway (GO:0038063)
